# hyaluronan biosynthetic process

Organism: Homo sapiens
Source: Harmonizome dataset GO Biological Process Annotations 2023
Set type: biological process
Association: gene-biological process associations from curated gene annotations
Measurement: association by literature curation

The chemical reactions and pathways resulting in the formation of hyaluronan, the naturally occurring anionic form of hyaluronic acid, any member of a group of glycosaminoglycans, the repeat units of which consist of beta-1,4 linked D-glucuronyl-beta-(1,3)-N-acetyl-D-glucosamine. (Gene Ontology, GO_0030213)

Genes (7):
ABCC5 CEMIP HAS1 HAS2 HAS3 HYAL1 IL1B

Link: http://amigo.geneontology.org/amigo/term/GO_0030213
